ASXL2
Homo sapiens, Harmonizome dataset Pathway Commons Protein-Protein Interactions

additional sex combs like transcriptional regulator 2. ASXL2 is a human homolog of the Drosophila asx gene. Drosophila asx is an enhancer of trithorax (see MIM 159555) and polycomb (see MIM 610231) (ETP) gene that encodes a chromatin protein with dual functions in transcriptional activation and silencing (Katoh and Katoh, 2003 [PubMed 12888926]).[supplied by OMIM, Sep 2009] (NCBI Entrez Gene Database, 55252)

Link: http://www.ncbi.nlm.nih.gov/gene/55252
Set type: interacting protein
Association: protein-protein associations from low-throughput or high-throughput protein-protein interaction data
Measurement: association by data aggregation

Genes (28):
BAP1, KDM1B, IPO5, CBX1, UBE2O, CBX3, ANKHD1, OGT, HCFC1, ASXL1, NRF1, FOXK1, SMNDC1, ANAPC7, PPM1G, HECW2, PRPF40A, ANKRD17, UBC, TRAF6, FOXK2, APP, AHCYL2, PSME3, HAT1,
RARA, RBBP7, IPO4
